GO term: response to hypoxia
Species: Xenopus laevis
Database: Gene Ontology annotations
Description: Any process that results in a change in state or activity of a cell or an organism (in terms of movement, secretion, enzyme production, gene expression, etc.) as a result of a stimulus indicating lowered oxygen tension. Hypoxia, defined as a decline in O2 levels below normoxic levels of 20.8 - 20.95%, results in metabolic adaptation at both the cellular and organismal level.
Identifier: GO:0001666
Synonyms: response to hypoxic stress; response to lowered oxygen tension
Parent terms: is a response to stress; is a response to decreased oxygen levels
Child terms with annotated genes: cellular response to hypoxia (2)
Aspect: biological process
Evidence codes: ISS sequence or structural similarity

Genes annotated directly: acts upstream of or within, ISS (5):
alkbh5.L, fundc1.S, loxl2.L, rest.L, rest.S

Further genes annotated to more specific terms (2):
cpeb1.L, cpeb1.S
